Organism: Homo sapiens
Source: KEA3, PTMsigDB library
Content: substrates from PTMsigDB

Substrates (18):
MARK3, ELF3, PARD3, CTTN, CDK7, AMOT, PARD6A, EZR, SMARCD3, MAPT, GLI1, ECT2, RPS6KB2, SP1, EZH2, BAD, FBXW7, MARK2

Kinase: PRKCI (protein kinase C iota)
